Organism: Homo sapiens
Source: miEAA, NPInter mature

microRNAs (16):
hsa-miR-1272, hsa-miR-1303, hsa-miR-141-3p, hsa-miR-142-3p, hsa-miR-155-3p, hsa-miR-200a-5p, hsa-miR-223-3p, hsa-miR-3136-5p, hsa-miR-32-3p, hsa-miR-369-3p, hsa-miR-4255, hsa-miR-448, hsa-miR-450a-5p, hsa-miR-499a-3p, hsa-miR-7-1-3p, hsa-miR-7-2-3p

microRNA set: VPS26A
